Gene list: RIO2
Species: Saccharomyces cerevisiae
Database: YeastEnrichr library PPI Hubs BioGRID 2018
Set type: interaction partners of the named gene

Genes (117):
RPS11A, RPS23B, IDP1, CKA2, RPS29B, LTV1, RPS19A, RPS4A, SLM1, RPS0A, PNO1, RPS26B, TFS1, GSP1, ASK10, SLM2, SSB2, BFR2, RIO1, RPS2, RPS7A, FOL2, TOR2, PHO85, CRM1,
TIF4631, RDN18-1, RPS27A, RPS25A, RPS18A, DED1, RPS17B, RPS27B, SNF2, RPS17A, AVO1, RPS23A, UTP22, RPS7B, RPS9A, DBP5, AVO2, CKB2, MMS1, RPS16A, RPS18B, CKA1, YGR054W, RPS30B, RPS22A,
RPS22B, RPS26A, CKB1, RPS1A, KRE33, KIN2, RPS15, HSP104, RGC1, MEX67, MTR2, RPS29A, NUM1, URB1, SLX9, RPL30, YCK1, NOB1, MIS1, RPS21A, RPS19B, DBP10, RPS28B, RPS30A, SRO9,
RPS6A, MMS22, RPS24A, ARD1, ENP1, RPS6B, RPS8A, RPS25B, RPG1, RPS9B, RPS12, SWI3, RPS1B, SNF5, RPS5, SUI1, TSR2, RPS14B, HRR25, KRR1, TSR1, RRP12, RPS4B, DIM1, RPS16B,
RPS21B, RPS3, SSN3, RPS11B, MCO14, RPS13, BEM2, PXR1, RRP15, TIF11, LSM12, RPS0B, RPS28A, RPS24B, RPS14A, RPS8B, RPS20
